# Lactose Degradation

Organism: Mus musculus
Source: SMPDB, Enrichment Map gene sets
Note: members projected from human orthologs

Genes (9):
Atp1a1, Atp1a2, Atp1a3, Atp1b1, Atp1b2, Atp1b3, Lct, Slc2a2, Slc5a1

Identifier: SMP0000457
